Organism: Mus musculus
Source: Alliance of Genome Resources curated wild-type expression
Aspect: anatomical structure

Genes expressed here (16):
- Ascl1 (achaete-scute family bHLH transcription factor 1): (TS15, RNA in situ) PMID:11447259
- Bmp4 (bone morphogenetic protein 4): (TS14, RNA in situ) PMID:19393343
- Bmp7 (bone morphogenetic protein 7): (TS14, RNA in situ) PMID:19393343
- Fgf10 (fibroblast growth factor 10): (TS17, RNA in situ) PMID:27826253
- Fgf16 (fibroblast growth factor 16): (TS19, RNA in situ) PMID:18773497
- Isl1 (ISL1 transcription factor, LIM/homeodomain): (TS15, immunohistochemistry) PMID:18037398; (TS17, immunohistochemistry) PMID:18037398
- Lhx3 (LIM homeobox protein 3): (TS17, RNA in situ) PMID:19229337
- Lmo7 (LIM domain only 7): (TS17, RNA in situ) PMID:19035355
- Mdk (midkine): (TS19, RNA in situ) PMID:1689730
- Msx1 (msh homeobox 1): (TS19, RNA in situ) PMID:1685989; (TS19, RNA in situ) PMID:20225205; 1 more
- Pax6 (paired box 6): (TS19, RNA in situ) PMID:1687460
- Peg3 (paternally expressed 3): (TS15, RNA in situ) PMID:9502736
- Phf6 (PHD finger protein 6): (TS17, immunohistochemistry) PMID:17698420
- Rgs2 (regulator of G-protein signaling 2): (TS17, RNA in situ) PMID:15661635
- Tbx19 (T-box 19): (TS19, RNA in situ) PMID:11447259
- Tbx3 (T-box 3): (TS17, RNA in situ) PMID:23674600; (TS15, RNA in situ) PMID:23674600

Further genes annotated to more specific terms (122):
Acvr1, Adamts9, Aff1, App, Atrx, Barx2, Bmpr1a, Calb1, Casp3, Ccnd2, Ccne1, Cdc45, Cdkn1a, Cdkn1c, Cga, Col2a1, Crabp2, Cxcr4, Cyp11a1, Dact1, Dag1, Dtna, Dusp6, Dync1i2, Eda,
En2, Esrp1, Ess2, Eya1, Eya2, Fgfr2, Fn1, Foxc2, Foxe1, Fut4, Fzd5, Fzd6, Gap43, Gli1, Gli2, Gli3, Gnao1, Gpc4, Gpha2, Gpr50, Gtf2ird1, Hdac3, Hdac8, Hes1, Hesx1,
Hmga1, Hs6st1, Hs6st2, Id1, Id2, Id3, Igf2, Igfbp5, Jag1, Kirrel3, Lama1, Lamb1, Lef1, Lhx4, Lmo4, Magel2, Map3k5, Meg3, Mir205hg, Mki67, Mmaa, Mmab, Mmp9, Mmut, Necab2,
Nedd9, Nnat, Notch2, Otx2, Pclaf, Pdgfa, Pitx1, Pitx2, Pknox2, Plag1, Plagl1, Plagl2, Pou3f4, Prkce, Prop1, Ptch1, Ptprm, Rai1, Rara, Rarb, Rb1, Rbp1, Rdh1, Rdh5, Rflnb,
Rspo4, Rybp, Scube3, Shh, Six1, Six2, Six3, Six6, Smad1, Sned1, Sox2, Sp4, Spry4, Tacc1, Tead3, Tle1, Vgll2, Wnt11, Wnt16, Wnt5a, Zeb1, Zfp24

Structure: future adenohypophysis
Identifier: EMAPA:16724
Parent terms: part of oral region; part of future pituitary
Child terms with annotated genes: Rathke's pouch (130)
